mediator complex
Aspergillus nidulans FGSC A4, Gene Ontology annotations

A protein complex that interacts with the carboxy-terminal domain of the largest subunit of RNA polymerase II and plays an active role in transducing the signal from a transcription factor to the transcriptional machinery. The mediator complex is required for activation of transcription of most protein-coding genes, but can also act as a transcriptional corepressor. The Saccharomyces complex contains several identifiable subcomplexes: a head domain comprising Srb2, -4, and -5, Med6, -8, and -11, and Rox3 proteins; a middle domain comprising Med1, -4, and -7, Nut1 and -2, Cse2, Rgr1, Soh1, and Srb7 proteins; a tail consisting of Gal11p, Med2p, Pgd1p, and Sin4p; and a regulatory subcomplex comprising Ssn2, -3, and -8, and Srb8 proteins. Metazoan mediator complexes have similar modular structures and include homologs of yeast Srb and Med proteins.

Identifier: GO:0016592
Synonyms: L mediator complex; Srb-mediator complex
Parent terms: is a nuclear protein-containing complex
Aspect: cellular component
Evidence codes: IBA biological aspect of ancestor; IEA electronic annotation

Genes annotated directly (2):
- ssn3 (cyclin-dependent serine/threonine protein kinase SSN3): part of, IBA
- ssn8 (cyclin-dependent protein serine/threonine kinase regulator SSN8): part of, IBA

Genes annotated directly: part of, IEA (7):
ANIA_02046 ANIA_04160 ANIA_04210 ANIA_05375 ANIA_10892 MED19 nut2

Genes annotated directly: part of, IBA; IEA (14):
ANIA_02078 srb4 med6 rgr1 nut1 med7 ANIA_06109 med8 sin4 srb8 srb5 ANIA_00291 soh1 srb7
